microRNA set: GO0001530 lipopolysaccharide binding
Species: Rattus norvegicus
Database: miEAA, miRWalk GO mature

microRNAs (4):
rno-miR-1-3p, rno-miR-125a-3p, rno-miR-455-5p, rno-miR-125a-5p
